long-chain fatty acid transmembrane transporter activity
Xenopus tropicalis, Gene Ontology annotations

Enables the transfer of a long-chain fatty acid from one side of a membrane to the other. A long-chain fatty acid has an aliphatic tail containing 13 to 22 carbons.

Identifier: GO:0005324
Parent terms: is a fatty acid transmembrane transporter activity
Aspect: molecular function
Evidence codes: IBA biological aspect of ancestor; IEA electronic annotation

Genes annotated directly (1):
- abcd3 (ATP binding cassette subfamily D member 3): enables, IEA; IBA

Genes annotated directly: enables, IBA (7):
slc27a4, slc27a3, abcd2, slc27a6, slc27a2, abcd4, abcd1
